# Melanoma A-375 BTO:0002806 5hrs 15cm

Organism: Homo sapiens
Source: Enrichr library ProteomicsDB 2020
Set type: proteins with high abundance in a cell line or tissue by mass spectrometry
Resource: https://www.proteomicsdb.org/

Genes (164):
CDC37, BARD1, LARP6, TNRC18, CNPY2, S100A10, EVI5, BCOR, CFL1, EIF4EBP1, PDLIM3, MDH2, SNRPE, PGK1, FCER1G, TRERF1, TPD52L2, SYNM, RPS27L, COX6A1, YIF1B, PURA, RPLP2, UBXN1, MOCOS,
TOMM22, WWTR1, ACTB, PXN, SDF2, GPS2, RPL4, RPS19, REST, CHPT1, MTAP, WARS1, RPRD1B, TBX3, PHF12, GLRX3, S100B, PPP2R1A, SLC30A5, YIPF2, LMCD1, TTC21B, TLE1, UBQLN1, KDM6A,
PARK7, LATS1, NAP1L1, RPL12, ITGB8, POLI, VIM, SENP8, STX16, HSP90AB2P, ILF2, GSN, FKBP10, PEA15, SREBF2, VPS37B, IMPDH2, EPN1, TNRC6C, SRRM1, ILF3, ADAT1, GSTP1, NDUFAB1, PRAF2,
LYST, NES, RGL2, SLC26A2, MAGEA4, SNX14, SENP6, AHDC1, NAXE, SH3BGRL3, AMOTL1, GAPDH, ERO1B, PRR14L, S100A1, PYGB, CASZ1, MYG1, LGALS1, UBA1, FBXO11, RPS25, SOD3, ATOX1, INPP5F,
EPC1, PCMT1, SRSF2, CSPP1, ZBTB2, EXOC3, PAFAH1B2, TPI1, U2AF2, STARD13, CLIC4, NPM1, SPRY4, CAPS, MACROH2A1, PLOD3, COPZ1, C1QBP, PGAM1, SRSF11, RTN4, SOD1, SIK2, MANSC1, USP40,
EIF5A, RPSA, UBE2N, SUFU, UBQLN4, IRS2, LMTK2, TUBB, DDT, CRTC1, PABPN1, CCT6B, S100A6, ARHGAP39, PSAP, NAB2, BCCIP, LOXL4, GEMIN7, MTPN, ALDH1A3, BANF1, TPCN1, DPY30, PLXNA2,
CBFA2T2, ANXA1, SF1, GTF2IRD1, FAAP100, SOX10, HSBP1, PHF21A, PFDN5, COASY, PRDX6, NDEL1, ACOT7, MAPK1IP1L
